# fungal-type cell wall

Organism: Homo sapiens
Source: Enrichr library Jensen COMPARTMENTS
Set type: proteins located in a subcellular compartment
Resource: http://compartments.jensenlab.org/

Genes (20):
AICDA, CLEC7A, ECE1, EDF1, GCN1, GFM1, IL4I1, LY6E, MBL2, NHERF1, PIGA, PIGC, PIGQ, PMAIP1, PYDC1, SACM1L, SDHB, SLCO2A1, SPRR1B, SUGCT
